Set: TG(20:4(8Z,11Z,14Z,17Z)/14:1(9Z)/22:5(7Z,10Z,13Z,16Z,19Z))
Species: Homo sapiens
Database: Harmonizome dataset HMDB Metabolites of Enzymes
Link: http://www.hmdb.ca/metabolites/HMDB55573
Set type: metabolite
Association: protein-metabolite associations by manual literature curation
Measurement: association by literature curation

Genes (34):
CETP, MOGAT2, PNPLA3, LIPA, LIPG, LPL, APOA1, PNPLA4, PNLIPRP1, PLB1, MGLL, PNLIP, APOB, PNLIPRP2, MOGAT3, CPT1A, APOA4, MOGAT1, LIPF, P4HB, CEL, DGAT1, MTTP, CPT1B, CES1,
APOE, APOC3, CD36, DGAT2, LIPC, LIPE, CPT2, SLC27A1, APOA5
